GO term: adrenomedullin receptor signaling pathway
Species: Canis lupus familiaris
Database: Gene Ontology annotations
Description: The series of molecular signals initiated by an extracellular adrenomedullin combining with a dimeric adrenomedullin receptor on the surface of the target cell.
Identifier: GO:1990410
Synonyms: AM receptor signaling pathway
Parent terms: is a calcitonin family receptor signaling pathway
Aspect: biological process
Evidence codes: IBA biological aspect of ancestor; IEA electronic annotation

Genes annotated directly (3):
- ADM (adrenomedullin): involved in, IBA; IEA
- ADM2 (adrenomedullin 2): involved in, IBA; IEA
- ADM5 (adrenomedullin 5 (putative)): involved in, IBA
